parathyroid gland
Rattus norvegicus, TISSUES (Jensen lab), knowledge channel; confidence from 1 to 5

Any of usually four small endocrine glands that are adjacent to or embedded in the thyroid gland and produce parathyroid hormone.

Identifier: BTO:0000997
Parent terms: is a endocrine gland; part of throat; part of thyroid gland
Aspect: BrendaTissueOBO

Genes annotated directly (2):
- Slc20a1 (solute carrier family 20 member 1): confidence 4, UniProtKB-RC
- Pth (parathyroid hormone): confidence 4, UniProtKB-RC
